# recombination hotspot binding (GO:0010844)

Organism: Mus musculus
Source: miEAA, GO Annotations indirect mature

microRNAs (5):
- mmu-miR-1195
- mmu-miR-298-5p
- mmu-miR-5135
- mmu-miR-709
- mmu-miR-759
